CTD-2369P2.2
Homo sapiens, miEAA, NPInter mature

microRNAs (14):
hsa-miR-216a-3p, hsa-miR-485-3p, hsa-miR-4306, hsa-miR-4644, hsa-miR-18b-5p, hsa-miR-329-3p, hsa-miR-4735-5p, hsa-miR-362-5p, hsa-miR-665, hsa-miR-185-3p, hsa-miR-6884-5p, hsa-miR-382-5p, hsa-miR-18a-3p, hsa-miR-493-5p
